microRNA set: SUMO conjugating enzyme activity (GO:0061656)
Species: Rattus norvegicus
Database: miEAA, GO Annotations indirect mature

microRNAs (1):
- rno-miR-199a-5p
